# protein localization to mating projection tip

Organism: Saccharomyces cerevisiae S288C
Source: Gene Ontology annotations
Aspect: biological process
Evidence codes: IMP mutant phenotype

A process in which a protein is transported to, or maintained in, a location within a mating projection tip.

Genes annotated directly (2):
- BIL2 (Bil2p): acts upstream of or within, IMP (part of mating projection formation; part of formin-nucleated actin cable assembly; has input BNI1) PMID:38656798
- STE4 (G protein subunit beta): involved in, IMP (part of response to pheromone triggering conjugation with cellular fusion; has input RHO1) PMID:12660244

Identifier: GO:1903260
Synonyms: protein localisation in mating projection tip; protein localisation to mating projection tip; protein localization in mating projection tip
Parent terms: is a protein localization to cell tip
